Organism: Mus musculus
Source: miEAA, GO Annotations indirect mature

microRNAs (9):
mmu-miR-10a-5p mmu-miR-10b-5p mmu-miR-302a-3p mmu-miR-3072-3p mmu-miR-3073a-5p mmu-miR-331-3p mmu-miR-339-5p mmu-miR-665-3p mmu-miR-706

microRNA set: inner cell mass cellular morphogenesis (GO:0001828)
